Gene set: Motor Cortex-subclass-Sncg+ GABAergic Neuron
Species: Homo sapiens
Database: Enrichr library Azimuth 2023
Set type: marker genes of a cell type
Resource: https://azimuth.hubmapconsortium.org/

Genes (9):
- CXCL14 (C-X-C motif chemokine ligand 14)
- MAML3 (mastermind like transcriptional coactivator 3)
- SNCG (synuclein gamma)
- ASIC2 (acid sensing ion channel subunit 2)
- SLC8A1 (solute carrier family 8 member A1)
- NPAS3 (neuronal PAS domain protein 3)
- FSTL5 (follistatin like 5)
- ADARB2 (adenosine deaminase RNA specific B2 (inactive))
- CNTN5 (contactin 5)
